Gene set: Pelizaeus-Merzbacher Disease
Species: Homo sapiens
Database: Enrichr library DisGeNET
Set type: genes associated with a disease
Resource: https://www.disgenet.org

Genes (26):
MAG, CD38, SPG16, TBPL1, MBP, LAMC2, KCNQ1OT1, GJA3, CSF2, RARS1, RNF6, LMNB1, GPM6B, GJC2, PLP1, TYRP1, MSH3, PTHLH, AFP, CDT1, AIMP1, L1CAM, PDXP, PRDX5, PMP22,
IFT122
